Set: PMC10134827-jvi.00247-23-s0002.xlsx-diff Sig Down Case 1 Control 1-Name
Species: Homo sapiens
Database: Enrichr library Rummagene signatures
Study: PMC10134827
Set type: gene sets mined from supplementary tables of open-access papers
Resource: https://rummagene.com/

Labelled down (404):
GORAB, GHSR, SLC41A2, TET2, USF3, VCL, RAB39A, TBC1D16, NR4A3, FAP, ADCY6, ZBTB39, RIF1, DONSON, PALLD, TMX1, CHD9, INTS2, PLSCR4, CNOT6, ADGRG6, SRP72, IFNA16, KIAA1614, PYGO1,
UPF1, TAB3, CARM1, PANK1, SLC5A3, CHRNA3, ERN1, ZC3H4, ZMIZ1, INPP5F, SLC16A12, PCYT1A, MSL2, ERCC4, ZBTB21, PCYOX1, AP4S1, AFF2, CASKIN2, CRACD, ANKRD22, KIAA0232, FRYL, USP14, MBLAC2,
ZBTB34, SAV1, LRRC8B, SMARCC1, SORL1, TRIM9, YARS2, IDH3A, NHSL3, RSAD2, IFNA14, RTL6, IFNA2, ASPH, SIGLEC24P, ASH1L, CACNA1C, CIAO1, ZNF8, LRBA, TMCC3, KLHL6, NFATC3, ADAR, ZEB1,
LNX2, GMCL2, UTRN, SPEN, TFEC, IFNB1, BDP1, CHUK, CAMK2D, TRIM66, HCFC1, YEATS2, ZBTB20, DDX21, ALDH1L2, LRP8, HECTD4, EP300, RUFY2, SSH2, HEATR5A, DLST, FBN1, LPP, CLIC5,
RHPN2P1, PDCD1, TNFSF18, DTNA, NTN1, FBXL17, C1S, SLC9A7, NHLRC2, KANSL1L, SLF2, PIEZO1, CEP85L, SLX4IP, ZC3H12C, GFOD1, IFNA21, RC3H1, GHR, MACF1, TNFAIP3, BLTP1, CD101, LRIG2, RAB37,
MED13L, DCHS1, ITPKB, TNRC6A, IFNA17, CEP290, FSTL1, DNAJC24, CCR9, SIGLECL1, TNFRSF21, DMXL1, KLF13, SACK1C, F11R, TNFSF8, UBXN7, LTBP2, TAOK1, CREBBP, FERMT2, LRRK2, GNAQ, AFF4, BBX,
SP1, NIPA2, EZH1, VPS13B, DHX33, SUCO, NSD3, ZNF281, PPP1R12A, RNF24, EPPK1, FRY, DIP2B, MT-ND4L, ATF1, IL13, ANO6, AP1S2, SULT1C4, USP45, INCA1, GART, FAT1, HECA, IL7R,
BCL2L11, IFNA13, VPS13C, RAD54L2, ZBTB4, PPTC7, LDLRAD3, HSPG2, RBMS1, IFNA5, PRKCE, MTCL2, SETD1B, MICAL3, RUNX2, TIAM2, AXIN2, HIC2, KDM3B, HIP1, KLHL9, DIAPH2, WWC2, HEG1, MNDA,
TCF7L2, NUDT6, MRS2, AKIRIN1, GPR153, PRKAR2A, PIK3CD, TSPYL6, PYHIN1, LRP4, CMTR1, PTAR1, GREB1L, MASP2, MAGI3, KCTD12, RREB1, ZNF462, LIPG, MARF1, EOGT, CBL, HIPK1, PUM1, ARID3B,
THBS1, CCN2, FBXO11, MIDEAS, ASXL2, CYP26A1, MYO10, MDFIC, SEC23IP, LRRC59, SLC12A6, TMEM94, FCHO2, TEX2, EXOC6B, RRM2B, USP34, TTC28, KDM6A, AFDN, CRYBG3, OLR1, ISLR2, PIKFYVE, ADAMDEC1,
NCOA2, TMEM43, MAP3K2, CLCN5, MDN1, ATAD5, KLF6, GLIS3, N4BP2, SRPK2, RHPN2, IFNA1, DDX42, METAP2, RFTN2, NR2C2, SYNPO2, NF1, XCR1, IL13RA2, ADPRH, ARAP2, IFNA6, KIF13B, LARP1,
MYCBP2, TMED8, TET3, EPG5, TICRR, H1-3, FAM117B, TSPYL1, NCAM1, ELK4, SLC16A2, GNB4, CCDC186, PIP4K2B, PEAK1, ITSN2, LY75, GAN, SLC22A15, IRS2, SIGLEC1, ITPR1, CXCL11, NFIA, CYBB,
IGSF3, TLK1, ZNF507, ROCK2, LYST, SULT1C3, CDK17, MYO1B, TANC2, KSR1, ATG14, PLXNA4, CD38, NIBAN1, SWT1, HBP1, PCDHGB4, BIRC6, CERS2, ENAM, STRN, GMCL1, RICTOR, LY75-CD302, LAMP3,
WDR48, TMEM144, AP4E1, PXK, PHIP, ATP8B4, OASL, CNN3, MED13, MYO9A, DENND5B, TNC, PPP1R3D, SNX25, MGA, SMG1, NAPEPLD, NYAP2, ABL2, THRAP3, ZZEF1, ITGB8, FREM2, BAZ1A, STAT3,
ZSCAN20, ADAM17, FMNL2, SRGAP1, FBXO45, DGKH, PHC3, IFNA10, EIF2AK2, PSAT1, CEP128, NRIP1, SELENOI, SEC24C, IFNA7, TULP4, ZCCHC24, ZNF521, KMT2C, IFNA8, SRRM4, TGFA, CERT1, PLEKHA7, ST8SIA4,
SYNDIG1L, ZNF146, FZD6, RERE, TASOR, NR6A1, TSTD2, PKD1, LHFPL2, IRAK3, FGF22, PHEX, ABCA1, KMT2A, SENP8, ARHGAP23, PRDM15, IFNA4, SMCHD1, CIC, XYLT1, ZNF697, ZNF316, SFMBT2, AZIN1,
PPM1B, SDCBP, LMBRD2, FMNL3
